Organism: Homo sapiens
Source: Harmonizome dataset GeneRIF Biological Term Annotations
Set type: biological term
Association: gene-biological term associations from literature-supported statements describing functions of genes
Measurement: association by literature curation

Genes (8):
ADH5, BACH2, BCL6, NACC1, PIAS2, SPOP, ZBTB17, ZBTB7A

Set: poz
